Experiment (factor, cell type, genome): ZKSCAN1 MELCELLLINE MM9
Species: Mus musculus (genes given as human orthologs)
Database: ChEA3, ENCODE ChIP-seq library
Content: genes bound by the factor in one ENCODE ChIP-seq experiment

Putative targets (205):
ANXA2, MIER2, CNN2, KLHL15, TKT, BMAL2, STX6, SLFN5, NAA35, AHSG, TNFSF10, SYDE2, OSM, BRI3BP, MSI2, HPCAL1, SNORA16A, TBL1X, ALDOA, LGALS4, AP1S1, ARL14EP, CCL25, KCNK4, SCD5,
RAB35, GNA11, WASF2, ASB6, ITPRIPL2, SH3BGRL, OCIAD2, IQCC, ALKBH2, BAHD1, SLC25A36, CSF2RA, MAP2K6, SLC43A2, SCP2, TGIF2, TMED8, SLC22A3, TMCO4, SCLY, MACROH2A1, LYRM9, CCN5, TRNT1, MIR326,
MTMR12, PKP1, PSME1, SDHC, B4GALNT2, MICU2, PELI3, LAGE3, ELAVL1, MAPK4, ITM2C, AGO2, GRM2, LCK, FBXO10, UNK, LRP5, LPIN1, CYRIB, CAPN9, PNKP, S1PR2, EPHX2, RRP36, NCOR2,
SPRYD3, ANKRD27, TAOK3, DUSP7, ITGAL, PTTG1, RAB25, INO80D, SYNRG, MPZ, ADAM22, ADAMTSL5, PDYN, NODAL, POPDC2, NTHL1, RNF44, PFKFB1, SLC67A1, DNAJC21, CNOT8, NECAP2, NHLRC3, CAPZB, MCUR1,
PHC1, ZDHHC20, CMTM4, RASGRP4, GAB2, OCRL, CD74, SLC25A51, CDK2AP1, ITPK1, FGF21, WNT11, SPN, PPP2R3A, SEC22B, NUDT14, AVIL, WASHC3, TMEM25, PLCXD1, APEX2, TYRO3, MPRIP, SIMC1, COG2,
MBTPS2, ACYP1, AKAP8L, SNORA44, TRIM25, TMEM253, MKNK1, NAT10, CDCP2, BRAP, DERL3, GM2A, LMNB1, CEL, ASS1, MAP2K3, CAPN8, CEP85, UQCC5, PTPN3, GNAT2, COPS8, BICDL2, ICAM1, MAPK7,
SNORD99, HEG1, SNN, ADAP1, CILK1, NR2F1, RASGEF1C, SEC14L2, NCF1, LPCAT1, ACADVL, DOCK10, LDLRAD1, FBXO9, CCDC88B, FNDC9, SLC22A4, FAM156A, SNORA61, NFE2L2, ARHGAP27, DHRS7, UBE2F, FDX2, KHK,
ATXN2, CCND3, ACAD10, SLC25A35, LDLRAD4, FNDC5, PROSER1, CKAP4, SH3BP1, ABHD16A, GTF3C5, UBE2L3, EGLN1, RGS9BP, CBFA2T2, CD84, STX1A, STARD4, ITGA10, ITGAX, SELENBP1, TIPE2, TMEM242, HIGD1A, TSC2,
TJP3, HAX1, PIP5K1C, RPL41, CCDC97
